Organism: Homo sapiens
Source: Enrichr library Rummagene kinases
Set type: gene sets mined from supplementary tables of open-access papers
Resource: https://rummagene.com/

Genes (268):
AGO1, AGO2, AGO3, AGO4, AKT1, AKT1S1, AKT2, AKT3, AREG, ATF2, ATN1, BAD, BIRC8, BMI1, BTC, CASP9, CBX2, CBX4, CBX6, CBX8, CD19, CD28, CD80, CD86, CDKN1A,
CDKN1B, CHD3, CHD4, CHUK, COMMD3-BMI1, CREB1, CSNK2A1, CSNK2A2, CSNK2A3, CSNK2B, EED, EGF, EGFR, EGR1, EPGN, ERBB2, ERBB3, ERBB4, EREG, ESR1, ESR2, EZH2, FGF1, FGF10, FGF17,
FGF18, FGF19, FGF2, FGF20, FGF22, FGF23, FGF3, FGF4, FGF5, FGF6, FGF7, FGF8, FGF9, FGFR1, FGFR2, FGFR3, FGFR4, FOXO1, FOXO3, FOXO4, FOXO6, FRK, FRS2, FYN, GAB1,
GATAD2A, GATAD2B, GRB2, GSK3A, GSK3B, HBEGF, HDAC1, HDAC2, HDAC3, HDAC5, HDAC7, HGF, ICOS, IER3, IL1RAP, IL33, IL33R, INS, INSR, IRAK1, IRAK4, IRS1, IRS2, JUN, KDM1A,
KIT, KITLG, KL, KLB, LAMTOR1, LAMTOR2, LAMTOR3, LAMTOR4, LAMTOR5, LCK, MAF1, MAPK1, MAPK3, MAPKAP1, MBD3, MDM2, MECOM, MET, MKRN1, MKRN4P, MLST8, MOV10, MTA1, MTA2, MTA3,
MTOR, MYD88, NEDD4, NR2E1, NR4A1, NRG1, NRG2, NRG3, NRG4, OTUD3, PDGFA, PDGFB, PDGFRA, PDGFRB, PDPK1, PDPK2P, PHC1, PHC2, PHC3, PHLPP1, PHLPP2, PIK3AP1, PIK3CA, PIK3CB, PIK3CD,
PIK3R1, PIK3R2, PIK3R3, PIP4K2A, PIP4K2B, PIP4K2C, PIP5K1A, PIP5K1B, PIP5K1C, PML, PPARG, PPP2CA, PPP2CB, PPP2R1A, PPP2R1B, PPP2R5A, PPP2R5B, PPP2R5C, PPP2R5D, PPP2R5E, PREX2, PRR5, PSMA1, PSMA2, PSMA3,
PSMA4, PSMA5, PSMA6, PSMA7, PSMA8, PSMB1, PSMB10, PSMB11, PSMB2, PSMB3, PSMB4, PSMB5, PSMB6, PSMB7, PSMB8, PSMB9, PSMC1, PSMC2, PSMC3, PSMC4, PSMC5, PSMC6, PSMD1, PSMD10, PSMD11,
PSMD12, PSMD13, PSMD14, PSMD2, PSMD3, PSMD4, PSMD5, PSMD6, PSMD7, PSMD8, PSMD9, PSME1, PSME2, PSME3, PSME4, PSMF1, PTEN, PTPN11, RAC1, RAC2, RBBP4, RBBP7, RCOR1, REST, RHEB,
RHOG, RICTOR, RING1, RNF146, RNF2, RPS27A, RPS6KB2, RPTOR, RRAGA, RRAGB, RRAGC, RRAGD, SALL4, SCMH1, SEM1, SLC38A9, SNAI1, SNAI2, SRC, STRN, STUB1, SUZ12, TGFA, THEM4, TNKS,
TNKS2, TNRC6A, TNRC6B, TNRC6C, TP53, TRAF6, TRAT1, TRIB3, TRIM27, TSC2, UBA52, UBB, UBC, USP13, USP7, VAV1, WWP2, XIAP

Gene list: PMC7427325-mmc6.xlsx-PIP3 AKT-RefCDS Gene AKT1
Study: PMC7427325
